Organism: Homo sapiens
Source: TFLink, small- and large-scale evidence

Targets (1):
- NCAM1 (neural cell adhesion molecule 1)

Transcription factor: HOXB9 (homeobox B9)
